positive regulation of autophagosome maturation
Homo sapiens, Harmonizome dataset GO Biological Process Annotations 2025

Link: http://amigo.geneontology.org/amigo/term/GO:1901098
Set type: biological process
Association: gene-biological process associations from curated gene annotations
Measurement: association by literature curation

Genes (7):
- ADRB2 (adrenoceptor beta 2)
- CALCOCO2 (calcium binding and coiled-coil domain 2)
- FYCO1 (FYVE and coiled-coil domain autophagy adaptor 1)
- IRGM (immunity related GTPase M)
- SMCR8 (SMCR8-C9orf72 complex subunit)
- TOM1 (target of myb1 membrane trafficking protein)
- UVRAG (UV radiation resistance associated)
